MP_ABNORMAL_MUSCLE_CELL_CALCIUM_UPTAKE
Mus musculus, MSigDB 2026.2.Mm, Mammalian Phenotype Ontology

any anomaly in the directed movement of calcium ions into muscle cells

Exact source: MP:0014913

Members (8):
Mtmr14, Atp2a1, Trdn, Stim1, Micu2, Cacna1c, Cdk5rap1, Srl
